phospholipid dephosphorylation
Homo sapiens, Harmonizome dataset GO Biological Process Annotations 2025

The process of removing one or more phosphate groups from a phosphorylated lipid, any member of a group of substances soluble in lipid solvents but only sparingly soluble in aqueous solvents. (Gene Ontology, GO_0046839)

Link: http://amigo.geneontology.org/amigo/term/GO:0046839
Set type: biological process
Association: gene-biological process associations from curated gene annotations
Measurement: association by literature curation

Genes (35):
EPHX2, FIG4, INPP5B, INPP5E, INPP5F, INPP5K, MTM1, MTMR1, MTMR10, MTMR11, MTMR12, MTMR2, MTMR3, MTMR4, MTMR6, MTMR7, MTMR9, PIP4P1, PIP4P2, PLPP1, PLPP2, PLPP3, PLPP4, PLPP5, PLPP6,
PLPPR1, PLPPR2, PLPPR3, PLPPR4, PLPPR5, PTEN, SACM1L, SGPP1, SGPP2, SYNJ1
